Organism: Mus musculus
Source: CellMarker 2.0
Tissue: Undefined
Condition: normal

Marker genes (3):
- Cd38 (CD38 antigen): experiment (PMID 34910106)
- GL7: experiment (PMID 34910106)
- Ptprc (protein tyrosine phosphatase receptor type C): reported as B220; experiment (PMID 34910106)

Cell type: Splenic Pre-GC cell, Undefined
Papers: B cell-intrinsic TBK1 is essential for germinal center formation during infection and vaccination in mice. The Journal of experimental medicine 2021 (PMID 34910106)
